Relations of Homo sapiens OTOP3 in curated interaction databases, through Pathway Commons

OTOP3 interacts with COMT (IntAct/BioGRID) [PMID 32296183]; EBP (IntAct/BioGRID) [PMID 32296183]; FAM210B (IntAct/BioGRID) [PMID 32296183]; SLC10A1 (IntAct/BioGRID) [PMID 32296183]; SLC13A4 (IntAct/BioGRID) [PMID 32296183]; TMEM237 (IntAct/BioGRID) [PMID 32296183]; TMEM31 (BioGRID) [PMID 32296183]; ZFYVE27 (IntAct/BioGRID) [PMID 32296183].